Gene set: PMC3148653__F4
Species: Homo sapiens
Database: Harmonizome dataset PFOCR Pathway Figure Associations 2023
Description: Network of HNF4A-regulated genes (Pathway Figure Optical Character Recognition, )
Study: PMC3148653
Link: https://pfocr.wikipathways.org/figures/PMC3148653__F4.html
Set type: pathway

Genes (24):
ACO2, AQP3, ATF2, C11orf68, CYP1B1, ELF3, FNTB, FOSL2, GPX2, HMGB1, HNF4A, HSPA4L, IVNS1ABP, MED18, NFE2L3, NR1D1, NR1H3, NUF2, PAF1, PMS1, PTPN13, SNAPC1, VEGFC, YPEL3
